Organism: Homo sapiens
Source: MSigDB 2026.2.Hs, GO biological process

Members (222):
FUZ, KBTBD8, TGFBR1, SEMA3C, MTOR, PDPN, SKP1, GSC, CTNNB1, OVOL2, ZNF703, VASN, MIR144, MIR221, FGF8, COL1A1, EPHA3, EZH2, FOXF2, RBPJ, MDK, TCF7L2, IGF1, CYP26C1, FOXA1,
NOG, HAS2, SFRP1, MIR130A, TRIM28, SPRED1, EPB41L5, SP6, BCL9L, IL1B, HAND2, PHOX2B, GFAP, BAMBI, LRG1, NRP1, ELL3, GLIPR2, MSX1, IL17RD, MIR202, TGFBR3, SHH, POLR1B, HEY1,
TGFBR2, PPP2CA, MIR222, FGFR1, HEY2, TAPT1, SACK1D, SOX8, SIX2, MIR18A, PEF1, MARK1, PHACTR4, GDNF, SLC39A10, VEGFA, SFRP2, TGFBR3L, EDNRA, MIR379, SMAD4, TWIST1, MIR149, MIR326, SLC39A6,
SIX1, CRB2, SEMA3A, SPRY2, ZFP64, ROCK1, CORO1C, PDCD6, HEYL, EPHA4, FGFR2, MAD2L2, CDC42, ALX1, TGFB3, WNT8A, NCAM1, GATA3, SPRED2, IL6, USF3, CHRD, ACVR1, MIR145, SPRED3,
FN1, MCRIP1, LOXL2, PITX2, BMP2, HTR2B, PTEN, LEF1, NOTCH4, DSG2, TIAM1, FOXC1, WWTR1, TCF21, GCNT2, FRZB, SMAD7, ADIPOR1, SEMA3F, AKNA, BMP7, FOLR1, TASOR, FBXO11, LDLRAD4,
ROCK2, MIR204, BMP5, OTUD5, HPN, MIR19B1, NRG1, BMP4, NRTN, SPRY1, TBX5, KDM1A, FGF12, S100A4, MIR19A, ADAM8, WNT4, TBX20, KLHL12, PDCD4, MEF2C, RGCC, SDCBP, SPSB3, DAB2,
DDX5, GATA5, AGT, FBXL17, MIR142, HGF, ZNF750, NKX2-1, TCOF1, AXIN2, MIR21, AMELX, SEMA3D, SMAD3, HIF1A, NOLC1, WNT5A, HNRNPAB, MIR590, DLG5, APLF, GSK3B, SOX9, EOMES, SOX10,
TGFB1I1, EMP2, KAT8, MIR29B1, DAB2IP, MIR519D, FOXM1, SMAD2, TGFB1, TBX3, FERMT2, ARB2A, STAT1, GREM1, MIR372, ENG, MIR302B, CDH2, JAG1, TBX1, LRP6, MIR573, LOXL3, NOTCH1, RANBP3L,
FOXA2, CUL7, RBX1, CUL1, SNAI1, PTK2, HMGA2, DDX17, SDHAF2, OLFM1, QKI, MIR342, OSR1, EFNA1, SNAI2, ISL1, RADIL, PAX2, ERBB4, EDN1, NRP2, TGFB2

Set: GOBP_MESENCHYMAL_CELL_DIFFERENTIATION
mesenchymal cell differentiation
Exact source: GO:0048762
